# DG(22:2(13Z,16Z)/22:5(7Z,10Z,13Z,16Z,19Z)/0:0)

Organism: Homo sapiens
Source: Harmonizome dataset HMDB Metabolites of Enzymes
Set type: metabolite
Association: protein-metabolite associations by manual literature curation
Measurement: association by literature curation

Genes (120):
- AGK (acylglycerol kinase)
- AKAP13 (A-kinase anchoring protein 13)
- ARAF (A-Raf proto-oncogene, serine/threonine kinase)
- ARHGAP29 (Rho GTPase activating protein 29)
- ARHGAP45 (Rho GTPase activating protein 45)
- ARHGEF2 (Rho/Rac guanine nucleotide exchange factor 2)
- ARHGEF28 (Rho guanine nucleotide exchange factor 28)
- AWAT1 (acyl-CoA wax alcohol acyltransferase 1)
- AWAT2 (acyl-CoA wax alcohol acyltransferase 2)
- BRAF (B-Raf proto-oncogene, serine/threonine kinase)
- CDC42BPA (CDC42 binding protein kinase alpha)
- CDC42BPB (CDC42 binding protein kinase beta)
- CDC42BPG (CDC42 binding protein kinase gamma)
- CDIPT (CDP-diacylglycerol--inositol 3-phosphatidyltransferase)
- CDS1 (CDP-diacylglycerol synthase 1)
- CDS2 (CDP-diacylglycerol synthase 2)
- CEL (carboxyl ester lipase)
- CHN1 (chimerin 1)
- CHN2 (chimerin 2)
- CHPT1 (choline phosphotransferase 1)
- CIT (citron rho-interacting serine/threonine kinase)
- DAGLA (diacylglycerol lipase alpha)
- DAGLB (diacylglycerol lipase beta)
- DEF8 (differentially expressed in FDCP 8 homolog)
- DGAT1 (diacylglycerol O-acyltransferase 1)
- DGAT2 (diacylglycerol O-acyltransferase 2)
- DGAT2L6 (diacylglycerol O-acyltransferase 2 like 6)
- DGKA (diacylglycerol kinase alpha)
- DGKB (diacylglycerol kinase beta)
- DGKD (diacylglycerol kinase delta)
- DGKE (diacylglycerol kinase epsilon)
- DGKG (diacylglycerol kinase gamma)
- DGKH (diacylglycerol kinase eta)
- DGKI (diacylglycerol kinase iota)
- DGKK (diacylglycerol kinase kappa)
- DGKQ (diacylglycerol kinase theta)
- DGKZ (diacylglycerol kinase zeta)
- GAL3ST1 (galactose-3-O-sulfotransferase 1)
- GMIP (GEM interacting protein)
- KSR1 (kinase suppressor of ras 1)
- KSR2 (kinase suppressor of ras 2)
- LIPC (lipase C, hepatic type)
- LIPE (lipase E, hormone sensitive type)
- LIPF (lipase F, gastric type)
- LIPG (lipase G, endothelial type)
- LPL (lipoprotein lipase)
- MOGAT1 (monoacylglycerol O-acyltransferase 1)
- MOGAT2 (monoacylglycerol O-acyltransferase 2)
- MOGAT3 (monoacylglycerol O-acyltransferase 3)
- MYO9A (myosin IXA)
- MYO9B (myosin IXB)
- PCYT1A (phosphate cytidylyltransferase 1A, choline)
- PDZD8 (PDZ domain containing 8)
- PGS1 (phosphatidylglycerophosphate synthase 1)
- PITPNM1 (phosphatidylinositol transfer protein membrane associated 1)
- PLCB1 (phospholipase C beta 1)
- PLCB2 (phospholipase C beta 2)
- PLCB3 (phospholipase C beta 3)
- PLCB4 (phospholipase C beta 4)
- PLCD1 (phospholipase C delta 1)
- PLCD3 (phospholipase C delta 3)
- PLCD4 (phospholipase C delta 4)
- PLCE1 (phospholipase C epsilon 1)
- PLCG1 (phospholipase C gamma 1)
- PLCG2 (phospholipase C gamma 2)
- PLCH1 (phospholipase C eta 1)
- PLCH2 (phospholipase C eta 2)
- PLCZ1 (phospholipase C zeta 1)
- PLEKHM1 (pleckstrin homology and RUN domain containing M1)
- PLEKHM1P1 (pleckstrin homology and RUN domain containing M1 pseudogene 1)
- PLEKHM3 (pleckstrin homology domain containing M3)
- PLPP1 (phospholipid phosphatase 1)
- PLPP2 (phospholipid phosphatase 2)
- PLPP3 (phospholipid phosphatase 3)
- PNLIP (pancreatic lipase)
- PNLIPRP1 (pancreatic lipase related protein 1)
- PNLIPRP2 (pancreatic lipase related protein 2 (gene/pseudogene))
- PNLIPRP3 (pancreatic lipase related protein 3)
- PNPLA2 (patatin like domain 2, triacylglycerol lipase)
- PNPLA3 (patatin like domain 3, 1-acylglycerol-3-phosphate O-acyltransferase)
- PNPLA4 (patatin like domain 4, phospholipase and triacylglycerol lipase)
- PRKCA (protein kinase C alpha)
- PRKCB (protein kinase C beta)
- PRKCD (protein kinase C delta)
- PRKCE (protein kinase C epsilon)
- PRKCG (protein kinase C gamma)
- PRKCH (protein kinase C eta)
- PRKCI (protein kinase C iota)
- PRKCQ (protein kinase C theta)
- PRKCZ (protein kinase C zeta)
- PRKD1 (protein kinase D1)
- PRKD2 (protein kinase D2)
- PRKD3 (protein kinase D3)
- RACGAP1 (Rac GTPase activating protein 1)
- RAF1 (Raf-1 proto-oncogene, serine/threonine kinase)
- RAPGEF2 (Rap guanine nucleotide exchange factor 2)
- RASGRP1 (RAS guanyl releasing protein 1)
- RASGRP2 (RAS guanyl releasing protein 2)
- RASGRP3 (RAS guanyl releasing protein 3)
- RASGRP4 (RAS guanyl releasing protein 4)
- RASSF1 (Ras association domain family member 1)
- RASSF5 (Ras association domain family member 5)
- ROCK1 (Rho associated coiled-coil containing protein kinase 1)
- ROCK2 (Rho associated coiled-coil containing protein kinase 2)
- SGMS1 (sphingomyelin synthase 1)
- SGMS2 (sphingomyelin synthase 2)
- SNTG1 (syntrophin gamma 1)
- STAC (SH3 and cysteine rich domain)
- STAC2 (SH3 and cysteine rich domain 2)
- STAC3 (SH3 and cysteine rich domain 3)
- TNS2 (tensin 2)
- TRPC3 (transient receptor potential cation channel subfamily C member 3)
- TRPC6 (transient receptor potential cation channel subfamily C member 6)
- TRPC7 (transient receptor potential cation channel subfamily C member 7)
- UNC13A (unc-13 homolog A)
- UNC13B (unc-13 homolog B)
- UNC13C (unc-13 homolog C)
- VAV1 (vav guanine nucleotide exchange factor 1)
- VAV2 (vav guanine nucleotide exchange factor 2)
- VAV3 (vav guanine nucleotide exchange factor 3)

Link: http://www.hmdb.ca/metabolites/HMDB07671
